Organism: Homo sapiens
Source: GenCC gene-disease validity submissions

Genes (1):
- FDFT1 (farnesyl-diphosphate farnesyltransferase 1): limited (autosomal recessive, Ambry Genetics); limited (autosomal recessive, Labcorp Genetics (formerly Invitae)) PMID:116810 PMID:10521476; limited (autosomal recessive, G2P) PMID:29909962; strong (autosomal recessive, PanelApp Australia) PMID:29909962; 1 more

Disease: squalene synthase deficiency
Identifier: MONDO:0032566
